Dpep3 (dipeptidase 3) (part 2 of 2)
Mus musculus, TFLink, small- and large-scale evidence

Targets, continued:
Mrpl52, Mrpl53, Mrpl57, Mrpl58, Mrps12, Mrps18a, Mrps18c, Mrps2, Mrps21, Mrps24, Mrps27, Mrps31, Mrps34, Mrps6, Mrrf, Mrs2, Mrtfa, Ms4a13, Msantd3, Msh3, Msh4, Msh5, Msh6, Msi1, Msi2,
Msl2, Msln, Msmo1, Msrb2, Msx1, Mt-Cyb, Mt1, Mt2, Mta1, Mta2, Mtap, Mtbp, Mtcl1, Mtco1, Mterf4, Mtf2, Mtg1, Mtg2, Mthfd1, Mthfd1l, Mthfd2l, Mthfsd, Mtif2, Mtmr10, Mtmr4,
Mtmr6, Mtmr9, Mtnap1, Mtnd1, Mtnd2, Mtnd5, Mtnd6, Mtnr1a, Mtor, Mtres1, Mtrex, Mtrf1l, Mtrr, Mtss2, Mtus1, Mtus2, Mtx1, Mul1, Mus81, Mvk, Mxd1, Mxi1, Mxra8, Myadml2, Mybbp1a,
Mybl2, Myc, Mycl, Mycn, Mydgf, Myh10, Myh7b, Myl12a, Myl12b, Myl6, Myl6b, Mylpf, Mymx, Mynn, Myo10, Myo18a, Myo19, Myo1b, Myo1c, Myo5b, Myo6, Myrf, Mzt2, N4bp1, N4bp2,
N4bp2l2, Naa10, Naa12, Naa30, Naa35, Naa40, Naa60, Naa80, Nab1, Nab2, Nabp2, Nacc2, Nadk, Nadk2, Naga, Nanog, Nanos1, Nars1, Nat10, Nav1, Nav2, Nbea, Nbeal1, Nbr1, Ncam1,
Ncapd2, Ncbp2, Ncbp2as2, Ncbp3, Ncf2, Nck2, Nckap1, Nckap5l, Ncln, Ncoa1, Ncoa2, Ncoa4, Ncor2, Ndc80, Ndel1, Ndor1, Ndrg1, Ndrg2, Ndrg3, Ndrg4, Ndst3, Ndufa10, Ndufa11, Ndufa12, Ndufa3,
Ndufa9, Ndufab1, Ndufaf1, Ndufaf7, Ndufaf8, Ndufb10, Ndufb2, Ndufb3, Ndufb5, Ndufb6, Ndufb7, Ndufb9, Ndufs1, Ndufs2, Ndufs3, Ndufs6, Ndufs7, Ndufs8, Ndufv1, Nectin1, Nectin2, Nedd4, Nedd4l, Nedd8, Nefl,
Negr1, Nek1, Nek4, Nek6, Nek9, Nelfa, Nelfe, Nemp1, Nepn, Neurl1a, Neurog1, Nf1, Nf2, Nfat5, Nfatc2ip, Nfe2l1, Nfe2l2, Nfia, Nfib, Nfic, Nfix, Nfkb1, Nfkbib, Nfkbid, Nfkbil1,
Nfs1, Nfx1, Ngdn, Nhlrc1, Niban2, Nicol1, Nid2, Nip7, Nipal3, Nipsnap1, Nipsnap2, Nkain1, Nkd2, Nkiras1, Nkx2-1, Nkx2-2, Nlgn2, Nlk, Nlrc3, Nmbr, Nmd3, Nme1, Nme4, Nme7, Nmnat1,
Nmt1, Nnat, Nob1, Noc2l, Noc3l, Nol12, Nol3, Nol8, Nol9, Nolc1, Nop10, Nop14, Nop16, Nop58, Nopchap1, Nosip, Notch1, Notch4, Notum, Nova1, Nox4, Npas2, Npepl1, Npepps, Nphp4,
Npm1, Nprl2, Nprl3, Nqo2, Nr1h3, Nr2f2, Nr2f6, Nr5a2, Nras, Nrbf2, Nrg4, Nrip1, Nrip3, Nrn1, Nrp1, Nrxn2, Nsa2, Nsd3, Nsf, Nsfl1c, Nsg1, Nsl1, Nsmaf, Nsmce2, Nsrp1,
Nsun2, Nsun7, Nt5c2, Nt5c3, Nt5c3b, Nt5dc3, Nt5m, Ntaq1, Nthl1, Ntn1, Ntn3, Nuak1, Nubp2, Nudt1, Nudt13, Nudt19, Nudt2, Nudt21, Nudt3, Nudt4, Nuf2, Nufip2, Nup133, Nup153, Nup155,
Nup35, Nutf2, Nvl, Nwd2, Nxf1, Nxpe3, Nxph1, Nxph4, Nyap1, Oasl1, Oaz1, Obsl1, Ociad2, Odad1, Odc1, Odr4, Ogdh, Ogfod1, Ogfod2, Ogfrl1, Ogg1, Olfml3, Opa1, Oplah, Opn3,
Oprd1, Optn, Orai3, Orc2, Ormdl3, Os9, Osbp, Osbp2, Osbpl10, Osbpl11, Osbpl1a, Osbpl2, Osbpl6, Osbpl7, Osbpl9, Osgep, Osr2, Otub1, Otud4, Otx1, Ovca2, Ovol2, Oxr1, Oxsr1, P2rx6,
P3h4, P4hb, Pabpc1, Pabpc4, Pabpn1, Pacc1, Pacrg, Paf1, Pafah1b2, Pafah1b3, Pafah2, Paip1, Paip2, Paip2b, Pak2, Pakap, Palb2, Pald1, Palm, Palm3, Pals2, Pan3, Pank2, Pard3, Parg,
Park7, Parn, Parp12, Parp2, Parp8, Pate2, Patl1, Patz1, Pax2, Pax7, Paxx, Pbld1, Pbld2, Pbx4, Pcbd1, Pcbp1, Pcbp2, Pcbp4, Pcdh1, Pcdh18, Pcdh7, Pcgf6, Pcid2, Pcm1, Pcmt1,
Pcnx1, Pcolce, Pcsk2, Pcsk4, Pcsk7, Pctp, Pcyt1a, Pdcd10, Pdcd11, Pdcd2, Pdcd5, Pde10a, Pde1b, Pde4a, Pde4d, Pde7a, Pde8a, Pde8b, Pdgfa, Pdgfc, Pdgfra, Pdia5, Pdia6, Pdik1l, Pdk1,
Pdk3, Pdlim1, Pdlim2, Pdp1, Pdss1, Pdzd2, Pdzd4, Pdzd7, Pdzd8, Peak1, Pear1, Pebp1, Peds1, Pef1, Per1, Per3, Pet100, Pex11a, Pex13, Pex16, Pex3, Pfas, Pfkfb2, Pfn2, Pfn4,
Pgam5, Pgap1, Pgbd1, Pgghg, Pgk1, Pgpep1, Pgs1, Phactr1, Phactr2, Phactr4, Phax, Phb1, Phb2, Pheta1, Pheta2, Phf1, Phf12, Phf13, Phf2, Phf21a, Phf23, Phf7, Phospho1, Phospho2, Phtf2,
Phyh, Phyhd1, Phykpl, Pi4k2a, Pi4ka, Pi4kb, Picalm, Pid1, Pierce2, Piezo1, Pigb, Pigc, Pigl, Pigm, Pigo, Pigp, Pigq, Pigw, Pigyl, Pih1d1, Pik3c3, Pik3ca, Pik3cd, Pik3r3, Pim3,
Pinx1, Pip4p2, Pip5k1b, Pipox, Pisd, Pithd1, Pitpnm1, Pitx1, Pitx2, Pkn2, Pkn3, Pkp2, Pkp3, Plaat5, Plag1, Plagl2, Plcb4, Plce1, Plcxd1, Pld2, Pld3, Plec, Plekha2, Plekha4, Plekha5,
Plekha7, Plekha8, Plekhg2, Plekhg3, Plekhg5, Plekho1, Plod2, Plod3, Plpp5, Plppr3, Pltp, Plxdc2, Pmm2, Pmp22, Pmpca, Pnkd, Pnldc1, Pnrc1, Pnrc2, Podn, Podxl, Podxl2, Pofut1, Pofut2, Pogz,
Pola2, Pold1, Poldip3, Pole, Pole3, Polg, Polg2, Poli, Polk, Polq, Polr1b, Polr1d, Polr1f, Polr1g, Polr1h, Polr1has, Polr2a, Polr2b, Polr2c, Polr2i, Polr3a, Polr3b, Polr3g, Polr3h, Pomp,
Pomt1, Pop7, Popdc1, Por, Porcn, Pot1a, Pou2f1, Pou3f2, Pou3f3, Pou5f1, Pou6f1, Ppa2, Ppdpf, Ppfia3, Ppfibp1, Pphln1, Ppib, Ppig, Ppil4, Ppm1b, Ppm1f, Ppme1, Ppp1cb, Ppp1cc, Ppp1r11,
Ppp1r12b, Ppp1r13l, Ppp1r14a, Ppp1r18, Ppp1r35, Ppp1r36, Ppp1r3e, Ppp1r3f, Ppp1r9a, Ppp1r9b, Ppp2r3d, Ppp3ca, Ppp4c, Ppp4r1, Ppp4r3a, Ppp6r3, Pprc1, Pradc1, Praf2, Prc1, Prcc, Prdm1, Prdm10, Prdm14, Prdm15,
Prdm2, Prdm4, Prdm6, Prdm9, Prdx1, Prdx5, Prelid2, Prep, Prepl, Prickle1, Prkaa1, Prkab1, Prkaca, Prkacb, Prkag1, Prkag2, Prkcz, Prkd3, Prkg1, Prkg2, Prkn, Prkrip1, Prkx, Prmt3, Prmt5,
Prmt6, Prmt7, Prox1, Prpf18, Prpf3, Prpf31, Prpf4, Prpf40a, Prpf40b, Prpf6, Prr12, Prr14, Prr3, Prrc2b, Prrt4, Prrx2, Prss36, Prss38, Prss48, Prtn3, Prx, Prxl2c, Psen1, Psenen, Psip1,
Psma6, Psmb2, Psmb3, Psmc2, Psmc3ip, Psmd2, Psmd3, Psmd7, Psmd8, Psme3ip1, Psmf1, Psmg1, Psmg3, Psors1c2, Psph, Pstpip1, Ptcd2, Ptch1, Ptger3, Ptges2, Ptgr2, Ptgs1, Ptma, Ptms, Ptov1,
Ptp4a2, Ptpa, Ptpdc1, Ptpn13, Ptpn14, Ptpn21, Ptpn22, Ptpn23, Ptpn3, Ptpn4, Ptpn5, Ptpn6, Ptpn9, Ptpra, Ptprf, Ptprj, Ptprm, Ptprs, Ptprz1, Ptrh2, Ptrhd1, Pts, Pum2, Pura, Pus10,
Pusl1, Pvr, Pwwp2a, Pwwp2b, Pxk, Pxmp2, Pxn, Pygo2, Pym1, Pyroxd1, Qki, Qng1, Qpctl, Qtgal, Qtrt2, R3hcc1, R3hdm1, Rab11a, Rab11b, Rab11fip4, Rab12, Rab13, Rab1a, Rab23, Rab29,
Rab33b, Rab3a, Rab3gap2, Rab3ip, Rab40c, Rab4b, Rab5b, Rab5c, Rabac1, Rabgap1, Rabggtb, Rabif, Rad18, Rad23a, Rad50, Rad51, Rad51c, Rad54l2, Radil, Rae1, Raet1e, Rai1, Rai14, Ralb, Ralgapa2,
Ralgps2, Ranbp1, Ranbp10, Ranbp2, Rangap1, Rap1gap, Rap2a, Rapgef2, Rapgef4, Rapgef6, Raph1, Rara, Rarg, Rasgef1c, Rasgrp2, Rasl10b, Rasl11b, Rasl2-9, Rassf1, Rassf5, Rbbp5, Rbfox2, Rbis, Rbks, Rbl2,
Rbm18, Rbm26, Rbm34, Rbm38, Rbm42, Rbm43, Rbm47, Rbm48, Rbm4b, Rbm6, Rbms1, Rbmx2, Rbmxl2, Rbpj, Rbpms, Rbpms2, Rc3h1, Rc3h2, Rcan1, Rcbtb1, Rcbtb2, Rcc1, Rcc1l, Rcc2, Rchy1,
Rcn2, Rcor1, Rcor2, Rdh10, Rdh5, Rdm1, Rdx, Rere, Resf1, Rest, Retreg1, Rev1, Rev3l, Rex1bd, Rexo2, Rexo5, Rfc4, Rfesd, Rffl, Rflna, Rflnb, Rftn1, Rfx1, Rfx2, Rfx4,
Rfx5, Rfx7, Rgcc, Rgl2, Rgma, Rgmb, Rgp1, Rgs10, Rgs12, Rgs22, Rgs3, Rgs7, Rgs9bp, Rhno1, Rhobtb1, Rhobtb3, Rhoc, Rhog, Rhot1, Rhou, Ric8b, Rif1, Rigi, Rimklb, Rims2,
Ring1, Riok2, Rlf, Rln1, Rmi1, Rmnd5a, Rmnd5b, Rnase4, Rnaseh2a, Rnasek, Rnd2, Rnf103, Rnf111, Rnf114, Rnf123, Rnf125, Rnf126, Rnf138, Rnf139, Rnf145, Rnf157, Rnf166, Rnf167, Rnf182, Rnf185,
Rnf187, Rnf20, Rnf213, Rnf214, Rnf217, Rnf220, Rnf225, Rnf26, Rnf38, Rnf5, Rnf6, Rnft1, Rnls, Rnpep, Rnpepl1, Rock2, Rogdi, Romo1, Ror2, Rora, Rpe, Rpgrip1l, Rpl11, Rpl13, Rpl15,
Rpl18, Rpl18a, Rpl21, Rpl22, Rpl23, Rpl27, Rpl28, Rpl29, Rpl34, Rpl5, Rpl6, Rpl7, Rpl9, Rpp21, Rpp30, Rprd1a, Rprml, Rps11, Rps13, Rps18, Rps19bp1, Rps23rg1, Rps26, Rps27, Rps29,
Rps3, Rps5, Rps6ka1, Rps6ka6, Rps6kb1, Rps6kb2, Rps7, Rptor, Rpusd1, Rpusd3, Rreb1, Rrm1, Rrp1, Rrp15, Rrp36, Rrp7a, Rrp8, Rrs1, Rsad1, Rsbn1, Rsf1, Rsl24d1, Rspry1, Rsrc1, Rtca,
Rtn3, Rtn4, Rtn4ip1, Rtraf, Rubcn, Rundc3a, Runx1t1, Rusc2, Ruvbl1, Ruvbl2, Rwdd1, Rwdd3, Rwdd4a, Rxra, Rxylt1, S100a3, S100a6, S100a7a, S1pr2, Sack1e, Sack1h, Sacm1l, Sall3, Sall4, Samd1,
Samd10, Samd15, Samd4, Samd5, Samd8, Samtor, Sanbr, Sap30l, Sarm1, Sars2, Sart3, Sass6, Saxo1, Sbds, Scaf1, Scaf11, Scamp3, Scara5, Sccpdh, Scd1, Scd4, Scfd1, Scly, Scn3b, Scn8a,
Scnm1, Sco1, Scp2, Scrib, Scrn3, Sdc3, Sdha, Sdhaf3, Sdhaf4, Sdhb, Sdhc, Sdk1, Sec11a, Sec13, Sec14l4, Sec22b, Sec23ip, Sec24a, Sec24b, Sec31b, Sec61a1, Sec62, Secisbp2, Sema3c, Sema3f,
Sema4b, Sema4c, Sema4d, Sema5a, Sema5b, Sema6a, Sema6b, Sema6d, Senp1, Senp3, Sephs1, Septin1, Septin10, Septin2, Septin5, Septin9, Serf2, Serpinb6c, Serpinb8, Serpini1, Sertad1, Sertm1, Sestd1, Set, Setbp1,
Setd1a, Setd1b, Setd3, Setd5, Sf3a3, Sf3b2, Sfi1, Sfmbt1, Sfpq, Sfr1, Sfrp1, Sfrp2, Sft2d1, Sfxn2, Sfxn3, Sgcb, Sgk3, Sgpl1, Sgpp2, Sgsm3, Sh2d4a, Sh3bp5, Sh3gl1, Sh3gl2, Sh3gl3,
Sh3glb1, Sh3glb2, Sh3pxd2a, Sh3rf1, Sh3rf3, Shank1, Sharpin, Shb, Shc1, Shcbp1l, Shfl, Shisa3, Shmt1, Shoc2, Shq1, Shroom3, Siah2, Sik3, Sin3a, Sin3b, Sipa1l1, Sipa1l3, Sirpa, Sirt1, Sirt2,
Sirt6, Six1, Six2, Six5, Six6, Ska3, Skic2, Skic8, Skida1, Skil, Skor1, Slc10a7, Slc11a2, Slc12a2, Slc12a4, Slc12a8, Slc13a2, Slc13a3, Slc16a5, Slc16a6, Slc16a9, Slc19a3, Slc1a7, Slc20a1, Slc20a2,
Slc22a15, Slc22a16, Slc23a2, Slc25a1, Slc25a11, Slc25a13, Slc25a16, Slc25a19, Slc25a21, Slc25a22, Slc25a25, Slc25a28, Slc25a29, Slc25a36, Slc25a39, Slc25a40, Slc25a46, Slc25a5, Slc25a51, Slc26a2, Slc27a3, Slc29a1, Slc30a2, Slc30a7, Slc33a1,
Slc35a1, Slc35b1, Slc35b2, Slc35b4, Slc35e1, Slc35e2, Slc36a2, Slc37a1, Slc37a2, Slc38a1, Slc38a2, Slc39a13, Slc39a3, Slc39a6, Slc41a1, Slc43a1, Slc43a2, Slc44a2, Slc44a3, Slc48a1, Slc4a11, Slc4a2, Slc4a3, Slc5a3, Slc5a5,
Slc6a15, Slc6a16, Slc6a17, Slc6a4, Slc6a6, Slc6a7, Slc6a9, Slc7a1, Slc7a2, Slc7a5, Slc7a6, Slc7a6os, Slc7a7, Slc9a1, Slc9a2, Slc9a8, Slco5a1, Slf2, Slk, Slpi, Slx1b, Slx4ip, Smad3, Smad6, Smad7,
Smad9, Smagp, Smarcc2, Smarcd1, Smarcd2, Smarcd3, Smc3, Smc4, Smc6, Smdt1, Smg7, Smg8, Smim14, Smim7, Smim8, Smndc1, Smo, Smpd3, Smpd5, Smu1, Smurf1, Smyd4, Smyd5, Snai1, Snap29,
Snap47, Snapc2, Snapc3, Snapc5, Snhg16, Snip1, Snrnp200, Snrnp27, Snrpa, Snrpa1, Snrpc, Snrpd1, Snrpd2, Snrpd3, Snrpe, Snw1, Snx1, Snx12, Snx14, Snx17, Snx24, Snx25, Snx3, Snx6, Snx9,
Socs2, Socs4, Socs5, Sorl1, Sos1, Sowahc, Sox1, Sox11, Sox12, Sox21, Sox5, Sp1, Sp2, Sp3, Sp6, Spaca6, Spag7, Spart, Spast, Spata13, Spata2, Spata31e2, Spats1, Spdye4a, Specc1,
Sphk1, Sphk2, Spic, Spice1, Spin1, Spint1, Spire1, Spire2, Spns1, Spns2, Spout1, Spp1, Spred1, Spred3, Sprtn, Spry1, Spry4, Spryd3, Spsb2, Spsb3, Spta1, Sptan1, Sptbn1, Sptlc2, Spty2d1,
Sqle, Src, Srcap, Srcin1, Srd5a1, Srd5a3, Srf, Srgap1, Srgap2, Sri, Srm, Srp19, Srpk2, Srpra, Srrd, Srrm1, Srrm4, Srsf1, Srsf11, Srsf2, Srsf7, Srxn1, Ss18, Ss18l2, Ssbp1,
Ssbp2, Ssbp4, Ssc4d, Ssna1, Ssr2, Ssrp1, Ssu72, St13, St3gal2, St3gal4, St6galnac2, St6galnac6, St7, St8sia1, Stag2, Stambpl1, Stap2, Stard10, Stard6, Stard7, Stard9, Stat3, Stau1, Steap1, Steap2,
Steap3, Stip1, Stk10, Stk11, Stk24, Stk25, Stk31, Stk38, Stk38l, Stk40, Stmn1, Stn1, Stoml2, Ston2, Stox1, Stpg1, Stpg4, Stradb, Strn3, Stt3a, Stt3b, Stx16, Stx18, Stx8, Stxbp3,
Stxbp5l, Sucla2, Suco, Sugt1, Sulf1, Sulf2, Sult4a1, Sumf1, Sumf2, Sun2, Supt16, Supt5, Susd1, Suv39h1, Sv2c, Svil, Svop, Swsap1, Swt1, Syce2, Syde2, Sympk, Syna, Syncrip, Syndig1l,
Syne1, Syngr1, Synj1, Synj2, Sypl1, Sys1, Syt2, Syt6, Syt7, Syvn1, Tab1, Tab2, Tacc3, Taco1, Tada3, Taf11, Taf6l, Tagln3, Tal1, Tamm41, Tanc2, Taok2, Taok3, Tap2, Tars2,
Tas1r1, Tatdn1, Tatdn2, Tatdn3, Tbc1d1, Tbc1d10a, Tbc1d10b, Tbc1d19, Tbc1d23, Tbc1d24, Tbc1d5, Tbc1d7, Tbc1d9, Tbcel, Tbk1, Tbkbp1, Tbl1xr1, Tbl3, Tbrg1, Tbx2, Tbx20, Tbx3, Tbx6, Tcap, Tcea3,
Tcerg1, Tcf12, Tcf19, Tcf3, Tcf7l2, Tdg, Tdh, Tdrd1, Tdrd12, Tdrkh, Tecpr2, Tedc1, Tef, Tefm, Tenm3, Tenm4, Tent4a, Tent5a, Tent5c, Tepsin, Tesc, Tet2, Tex10, Tex14, Tex15,
Tex261, Tex264, Tfam, Tfap2c, Tfap4, Tfb2m, Tfcp2, Tfcp2l1, Tfdp2, Tfeb, Tfg, Tfip11, Tfpi, Tfpt, Tfrc, Tgfa, Tgfb1, Tgfbr1, Tgfbr2, Tgfbr3, Tgif1, Tgif2, Tha1, Thada, Thap1,
Thap4, Thap7, Thbs3, Them4, Thoc6, Thpo, Thra, Thsd4, Thumpd1, Thumpd3, Tia1, Timm10b, Timm13, Timm17a, Timm22, Timm23, Timm44, Timmdc1, Timp4, Tinagl1, Tinf2, Tiparp, Tirap, Tjp1, Tjp2,
Tjp3, Tlcd1, Tlcd2, Tlcd3a, Tle5, Tle6, Tlk2, Tm2d1, Tm2d2, Tm7sf3, Tm9sf2, Tm9sf3, Tma16, Tmbim1, Tmbim4, Tmbim6, Tmc6, Tmc8, Tmco1, Tmed4, Tmed7, Tmed9, Tmem11, Tmem115, Tmem116,
Tmem117, Tmem120a, Tmem120b, Tmem123, Tmem125, Tmem126a, Tmem127, Tmem128, Tmem129, Tmem131, Tmem132b, Tmem145, Tmem160, Tmem161a, Tmem161b, Tmem167b, Tmem170b, Tmem178, Tmem179, Tmem179b, Tmem186, Tmem198, Tmem203, Tmem208, Tmem217,
Tmem222, Tmem223, Tmem234, Tmem242, Tmem248, Tmem253, Tmem260, Tmem266, Tmem35b, Tmem38a, Tmem38b, Tmem39a, Tmem41b, Tmem43, Tmem44, Tmem60, Tmem63a, Tmem64, Tmem79, Tmem9, Tmem94, Tmem97, Tmem9b, Tmf1, Tmprss12,
Tmsb10, Tmtc2, Tmtc3, Tmtc4, Tmx2, Tnfaip1, Tnfaip2, Tnfaip3, Tnfaip8l2, Tnfrsf11a, Tnfrsf8, Tnfrsf9, Tnfsf12, Tnfsfm13, Tnik, Tnip2, Tnk2, Tnrc18, Tnrc6b, Tns1, Tob1, Tob2, Togaram1, Tom1, Tom1l2,
Tomm22, Tomm40, Tomm6, Top1mt, Top2a, Top3b, Top6bl, Tor1a, Tor2a, Tor4a, Tox3, Tpd52, Tpd52l1, Tpi1, Tpm1, Tpm2, Tpm3, Tpmt, Tpp1, Tpp2, Tpr, Tprg1l, Tpt1, Tpx2, Trabd,
Trabd2b, Traf2, Traf3ip2, Traf6, Trak2, Tram1, Trap1, Trappc11, Trappc12, Trappc5, Trappc6a, Trappc6b, Trdmt1, Trh, Triap1, Trib1, Tril, Trim2, Trim25, Trim26, Trim28, Trim37, Trim41, Trim44, Trim45,
Trim59, Trim6, Trim71, Trim8, Trim9, Trio, Triobp, Trip12, Trip4, Trmt10c, Trmt112, Trmt13, Trmt1l, Trmt2a, Trmu, Trnau1ap, Trp53rka, Trp53rkb, Trpm4, Trpm8, Trps1, Trpv4, Trub1, Trub2, Tsc2,
Tsc22d1, Tsc22d4, Tsen15, Tsen34, Tsen54, Tsfm, Tshr, Tshz3, Tsku, Tsnax, Tsnaxip1, Tspan12, Tspan32, Tspan4, Tspan9, Tssc4, Tssk3, Tssk6, Tstd3, Ttc1, Ttc13, Ttc14, Ttc21b, Ttc28, Ttc3,
Ttc38, Ttc39a, Ttc39b, Ttc39d, Ttc4, Ttc5, Ttc9, Ttc9b, Tti2, Ttll13, Ttll4, Ttll8, Ttpa, Ttpal, Tuba1b, Tuba1c, Tubb2a, Tubb4b, Tubd1, Tubg2, Tubgcp2, Tubgcp6, Tufm, Tulp3, Tulp4,
Tusc2, Tut4, Tut7, Tvp23b, Twnk, Txlna, Txn2, Txndc11, Txndc17, Txndc5, Txnip, Txnl4a, Txnl4b, Txnrd2, Tyro3, Tyw1, Tyw2, Tyw5, U2af1l4, Uba2, Uba7, Ubac2, Ubald1, Ubald2, Ubap2,
Ubap2l, Ubb, Ubc, Ube2c, Ube2d1, Ube2e1, Ube2e3, Ube2f, Ube2g2, Ube2i, Ube2j2, Ube2q1, Ube2r2, Ube2z, Ube3c, Ube3d, Ube4a, Ube4b, Ubiad1, Ubl7, Ubn2, Ubox5, Ubp1, Ubqln4, Ubr2,
Ubr4, Ubtd1, Ubxn11, Uchl1, Uck2, Ucn, Ucp2, Ufd1, Ufsp1, Ugcg, Ugp2, Ugt8a, Uhmk1, Uhrf1, Unc13d, Unc50, Unc5a, Unc5b, Ung, Unk, Unkl, Upf3a, Upp1, Uqcc4, Uqcc5,
Uqcr10, Uqcrfs1, Uqcrq, Urgcp, Usf1, Usf2, Usf3, Usp10, Usp11, Usp19, Usp22, Usp24, Usp27x, Usp30, Usp32, Usp37, Usp4, Usp43, Usp45, Usp48, Usp49, Usp5, Usp53, Usp8, Usp9x,
Uspl1, Utp14b, Utp18, Utp3, Uvrag, Vac14, Vamp2, Vamp4, Vangl1, Vangl2, Vars1, Vasp, Vat1, Vax2, Vcf1, Vcp, Vcpip1, Vcpkmt, Vdac1, Vdac3, Vegfa, Vegfc, Vgll3, Vgll4, Vill,
Vldlr, Vmac, Vmn1r4, Vmp1, Vpreb1a, Vps13d, Vps25, Vps26a, Vps26c, Vps28, Vps36, Vps37b, Vps37c, Vps37d, Vps45, Vps50, Vps51, Vps52, Vps54, Vps9d1, Vrk1, Vrk3, Vsig10, Vstm2a, Vstm2l,
Vta1, Vwa2, Vwa8, Wac, Wapl, Wars1, Wasf1, Wasf2, Washc1, Washc3, Washc4, Washc5, Wbp1l, Wbp2, Wbp4, Wdfy1, Wdfy3, Wdhd1, Wdr11, Wdr12, Wdr25, Wdr26, Wdr36, Wdr4, Wdr41,
Wdr55, Wdr59, Wdr70, Wdr73, Wdr74, Wdr76, Wdr90, Wdr93, Wdsub1, Wdtc1, Wfdc2, Wfikkn1, Wipf1, Wipf2, Wipi2, Wiz, Wnt1, Wnt4, Wnt5b, Wnt7b, Wnt8a, Wrnip1, Wsb2, Wscd1, Wtap,
Wtip, Xab2, Xbp1, Xkr6, Xndc1, Xntrpc, Xpnpep3, Xpo6, Xpo7, Xrcc2, Xrcc3, Xrcc5, Xrcc6, Xylb, Yae1d1, Yaf2, Yap1, Yars1, Ybx3, Yif1a, Yipf2, Yipf5, Yju2, Yju2b, Ylpm1,
Ypel1, Yrdc, Ythdf2, Ywhab, Ywhag, Ywhaq, Ywhaz, Zbed3, Zbed6, Zbtb1, Zbtb11, Zbtb12, Zbtb17, Zbtb18, Zbtb20, Zbtb25, Zbtb26, Zbtb3, Zbtb38, Zbtb39, Zbtb4, Zbtb40, Zbtb41, Zbtb43, Zbtb44,
Zbtb5, Zbtb6, Zbtb7a, Zbtb7b, Zbtb7c, Zbtb9, Zc3h10, Zc3h12a, Zc3h12c, Zc3h3, Zc3h6, Zc3hc1, Zcchc14, Zcchc2, Zcchc4, Zcchc8, Zdhhc12, Zdhhc2, Zdhhc5, Zdhhc8, Zeb1, Zeb2, Zer1, Zfand2a, Zfand3,
Zfand4, Zfand5, Zfas1, Zfat, Zfp1, Zfp11, Zfp113, Zfp120, Zfp143, Zfp148, Zfp157, Zfp169, Zfp184, Zfp189, Zfp217, Zfp219, Zfp236, Zfp24, Zfp248, Zfp251, Zfp266, Zfp276, Zfp277, Zfp280b, Zfp280d,
Zfp281, Zfp282, Zfp296, Zfp3, Zfp316, Zfp362, Zfp365, Zfp36l1, Zfp37, Zfp384, Zfp385b, Zfp398, Zfp408, Zfp41, Zfp423, Zfp451, Zfp462, Zfp467, Zfp473, Zfp503, Zfp511, Zfp512, Zfp512b, Zfp513, Zfp523,
Zfp526, Zfp532, Zfp536, Zfp553, Zfp560, Zfp566, Zfp568, Zfp574, Zfp580, Zfp592, Zfp597, Zfp607b, Zfp612, Zfp618, Zfp62, Zfp622, Zfp623, Zfp628, Zfp639, Zfp64, Zfp646, Zfp65, Zfp655, Zfp661, Zfp668,
Zfp672, Zfp68, Zfp687, Zfp69, Zfp691, Zfp706, Zfp708, Zfp710, Zfp715, Zfp719, Zfp729a, Zfp738, Zfp74, Zfp740, Zfp748, Zfp764l1, Zfp768, Zfp777, Zfp784, Zfp786, Zfp788, Zfp82, Zfp846, Zfp865, Zfp87,
Zfp90, Zfp93, Zfp935, Zfp94, Zfp948, Zfp959, Zfp960, Zfp961, Zfp963, Zfp977, Zfp988, Zfp998, Zfr, Zfr2, Zfyve1, Zfyve21, Zfyve26, Zfyve27, Zgrf1, Zhx1, Zhx3, Zic4, Zkscan1, Zkscan2, Zkscan3,
Zmat5, Zmiz1, Zmpste24, Zmym4, Zmym5, Zmynd8, Znfx1, Zng1, Znhit1, Znrd2, Znrf1, Zp3, Zranb2, Zranb3, Zscan22, Zscan25, Zswim1, Zswim3, Zswim4, Zswim5, Zswim6, Zswim8, Zyg11a
